Set: Microphthalmia syndromic 5
Species: Homo sapiens
Database: Enrichr library Rare Diseases GeneRIF ARCHS4 Predictions
Set type: genes associated with a disease
Resource: https://www.ncbi.nlm.nih.gov/gene/about-generif

Genes (200):
GEMIN5, IRS4, SPINDOC, PHF21A, RAC3, STRN4, FCGR3B, JARID2, XPO6, ZIC5, ZNF703, CNOT3, MDC1, ARRB2, EP300, TLE3, ZAR1L, NLRP4, KHDRBS1, SOHLH2, OOEP, AMOT, ARAP3, ZMYND19, MXD1,
MAZ, BCL2L10, RP11-206L10.2, PTBP1, CCR3, FGFBP3, RLBP1, RCOR2, FOXC1, SMO, FRAT2, PHF13, OOSP1, FPR2, FZD9, RPS10, NFAM1, KPNA7, CBX2, ACCSL, LRRC4, CHCHD3, MMP25, MEPCE, TCOF1,
RPL22, TFE3, TRIM28, UBE2R2, CDT1, HES1, TUBB8P4, MIDN, REC114, PCBP1, MPZ, MARCKSL1, TECTA, NLRP13, H1-8, MSRB1, VNN2, RP1-253B10.1, SF3A1, STRIP2, H1-1, CDK16, PRPS1, RP6-24A23.6, NLRP9,
HIP1, PRMT2IP, IGF2BP1, RPS11, PBX2, IQUB, TRIM77, PABPN1L, WEE2, CHAF1A, BOD1, RPL36, TUBB8P9, FAM53C, SF3A2, DPPA3, PLAGL2, RGS2, LILRB3, CNBD1, ZAR1, SALL2, FRAT1, TENT4A, ZNF840P,
HCFC1, RPL36A, RPLP2, RPL13A, NLRP11, NADK, UQCRH, PKD1L3, TICRR, ADGRG3, ZNF777, PROK2, SPEN, NCAPH, SERPINF1, ZDHHC18, CDC25A, RPL41, H2AX, ALPL, SOX21, RP4-669L17.8, H3-3A, BTG4, C11orf40,
DNMT1, RPL9, ZNF219, RPS15, DHX34, PARP1, CSNK1E, BCORL1, UBA52, DHFR, SLC22A8, EBLN1, FAM220A, PRCC, CFAP58, KDM6B, RPE65, RNF40, CXCR1, UHRF1, CEACAM3, ISL2, CDC34, TUBB8P7, FAM13A,
RPS17, TLR9, PCNA, TUBB7P, TUBBP5, DLGAP5, KHSRP, BRD2, CHERP, PROSER1, BCO1, VANGL2, SMARCD1, CSF2RB, TNFRSF10C, UBE2S, ILF3, TUBB8, OOSP2, SNRPA, PTTG1, SLC39A12, RPL11, MAML1, FPR1,
MED25, HCAR2, TCF3, ZNF503, GLT1D1, HMX1, SALL1, KDM1B, ACTL8, MTA1, RP3-454G6.2, PPRC1, ARMC2, RPL37A, CXCR2, CSF3R, DPPA5, LRRN1, GDF9, DCAF15, SLC19A1, FAM157A, P2RY13, ID4, TUBB8B
